Organism: Homo sapiens
Source: Probes & Drugs

Targets (8):
- ALDH1A1 (aldehyde dehydrogenase 1 family member A1): biochemical pActivity 5.15
- FBXO3 (F-box protein 3): biochemical pActivity 5.55
- FTL (ferritin light chain): biochemical pActivity 5.4
- HSP90AA1 (heat shock protein 90 alpha family class A member 1): biochemical pActivity 5.8
- HTT (huntingtin): biochemical pActivity 4.65
- KDM4E (lysine demethylase 4E): biochemical pActivity 4.6
- MAPT (microtubule associated protein tau): biochemical pActivity 4.78
- PF3D7_1443900: biochemical pActivity 5.83

Compound: PD230473
